Organism: Homo sapiens
Source: CellMarker 2.0
Tissue: Blood
Condition: Acute Monocytic Leukemia

Marker genes (2):
- CD45RA: experiment (PMID 30705411)
- CD34 (CD34 molecule): experiment (PMID 30705411)

Cell type: Lymphoid-primed multipotent progenitor cell(LMPP), Blood, Acute Monocytic Leukemia
Cell Ontology: CL:0000936
Papers: A novel method for detecting the cellular stemness state in normal and leukemic human hematopoietic cells can predict disease outcome and drug sensitivity. Leukemia 2019 (PMID 30705411)
